Organism: Aspergillus nidulans FGSC A4
Source: Gene Ontology annotations
Aspect: biological process
Evidence codes: IBA biological aspect of ancestor; IEA electronic annotation

Genes annotated directly (3):
- cnaB (calcineurin regulatory subunit B): involved in, IEA
- ANIA_04904 (anion exchange family protein): involved in, IBA
- ANIA_00218 (anion exchange family protein): involved in, IBA

Further genes annotated to more specific terms (115):
- ace1 (protein sltA)
- ANIA_00110 (H(+)-transporting V1 sector ATPase subunit D)
- ANIA_00318 (plasma-membrane proton-efflux P-type ATPase)
- ANIA_00471 (protein vcxA)
- ANIA_00773 (ferric reductase family protein)
- ANIA_00789 (uncharacterized protein)
- ANIA_01076 (Zn(2+) transporter ZRG17)
- ANIA_01211 (H(+)-transporting V1 sector ATPase subunit H)
- ANIA_01628 (Na(+)-exporting P-type ATPase enaB)
- ANIA_01795 (cation diffusion facilitator family transporter)
- ANIA_01876 (putative DUF21 and CBS domain protein (Mam3))
- ANIA_01920 (putative plasma membrane antiporter)
- ANIA_01924 (copper fist DNA-binding domain-containing protein)
- ANIA_01973 (v-SNARE protein VTI1)
- ANIA_01986 (ferroxidase)
- ANIA_02056 (CCDC47 family protein)
- ANIA_02288 (bifunctional K:H/Na:H antiporter NHX1)
- ANIA_02508 (cysteine desulfurase)
- ANIA_02827 (uncharacterized protein)
- ANIA_02943 (putative serine/threonine protein kinase rfeA)
- ANIA_03117 (putative copper resistance-associated P-type ATPase)
- ANIA_03122 (ChAPs family protein)
- ANIA_03168 (H(+)-transporting V0 sector ATPase subunit d)
- ANIA_03208 (ferric reductase family protein)
- ANIA_03223 (6-phosphofructo-1-kinase)
- ANIA_03231 (magnesium transporter CorA family protein)
- ANIA_03681 (Fe2+/Mn2+ transporter)
- ANIA_03686 (uncharacterized protein)
- ANIA_03837 (glycoside hydrolase family 32 protein)
- ANIA_04131 (uncharacterized protein)
- ANIA_04235 (PGAP3/PER1 family protein)
- ANIA_04266 (sodium/calcium exchanger protein)
- ANIA_04478 (putative cation chloride cotransporter)
- ANIA_04655 (putative iron-sulfur cofactor synthesis protein (Isu1))
- ANIA_04766 (uncharacterized protein)
- ANIA_04814 (TMEM165/GDT1 family protein)
- ANIA_04842 (SCO family protein)
- ANIA_04859 (H(+)-exporting P2-type ATPase pmaA)
- ANIA_04906 (ferric reductase family protein)
- ANIA_04932 (PAQR-type receptor gprO)
- ANIA_04990 (VIT1/CCC1 transporter family protein)
- ANIA_05035 (uncharacterized protein)
- ANIA_05049 (cation diffusion facilitator family transporter)
- ANIA_05083 (V-type ATPase subunit a family protein)
- ANIA_05088 (cation-translocating P-type ATPase)
- ANIA_05132 (putative mitochondrial GTP/GDP transporter Ggc1)
- ANIA_05151 (protein gprP)
- ANIA_05187 (putative Na/H antiporter)
- ANIA_05347 (metal cation transporter MSC2)
- ANIA_05529 (serine/threonine protein kinase CBK1)
- ANIA_05583 (protein aslA)
- ANIA_05606 (H(+)-transporting V0 sector ATPase subunit a)
- ANIA_05633 (uncharacterized protein)
- ANIA_05636 (protein trkA)
- ANIA_05743 (calcium-transporting ATPase)
- ANIA_05821 (hydrogen/calcium exchanger domain-containing protein)
- ANIA_05856 (uncharacterized protein)
- ANIA_06053 (serine/threonine protein kinase)
- ANIA_06107 (chloride channel protein clcA)
- ANIA_06232 (H(+)-transporting V1 sector ATPase subunit B)
- ANIA_06400 (ferric reductase family protein)
- ANIA_06531 (protein vps45)
- ANIA_06642 (Na(+)-exporting P-type ATPase enaA)
- ANIA_06940 (magnesium transporter CorA family protein)
- ANIA_06986 (calcium/hydrogen antiporter)
- ANIA_07011 (putative copper resistance protein Crd2)
- ANIA_07173 (putative membrane bound cation transporter)
- ANIA_07250 (protein nha1)
- ANIA_07510 (hydrogen/calcium exchanger domain-containing protein)
- ANIA_07518 (ferredoxin reductase family protein)
- ANIA_07567 (PICOT family protein)
- ANIA_07571 (Mechanosensitive ion channel family)
- ANIA_07603 (H(+)-transporting V0 sector ATPase subunit c'')
- ANIA_07662 (protein freA)
- ANIA_07673 (Zn(2+) transporter YKE4)
- ANIA_07981 (NADPH oxidase family protein)
- ANIA_08029 (protein trkB)
- ANIA_08197 (RNA polymerase II-binding domain-containing protein)
- ANIA_08499 (putative siderochrome-iron transporter)
- ANIA_08710 (putative chitin biosynthesis protein (Chs5))
- ANIA_08791 (cation diffusion facilitator family transporter)
- ANIA_08830 (protein halA)
- ANIA_08864 (putative P-type ATPase)
- ANIA_09023 (ferric reductase family protein)
- ANIA_10136 (putative potassium transporter)
- ANIA_10155 (cation diffusion facilitator family transporter)
- ANIA_10250 (uncharacterized protein)
- ANIA_10367 (ion-transporting P-type ATPase SPF1)
- ANIA_10630 (hemolysin III family protein)
- ANIA_10804 (battenin family protein)
- ANIA_10876 (putative di-, tri-valent inorganic cation transporter)
- ANIA_10893 (uncharacterized protein)
- ANIA_10982 (putative potassium/sodium P-type ATPase)
- ANIA_11138 (magnesium transporter CorA family protein)
- atm1 (ATP-binding cassette Fe/S cluster precursor transporter atm1)
- bimG
- catA (catalase catA)
- ctpA (protein ygA)
- hapX (bZIP transcription factor HapX)
- mac1 (putative copper-activated transcription factor GRISEA)
- mirA
- mirB (protein mirB)
- mirC (siderophore transporter mirC)
- pmcA (calcium-transporting ATPase pmcA)
- pmcB (calcium-transporting ATPase pmcB)
- pmcC (putative calcium transporting ATPase (Pmc1))
- pmr1 (Ca(2+)/Mn(2+)-transporting P-type ATPase PMR1)
- sidA
- sidC (nonribosomal siderophore peptide synthase SidC)
- sit1 (putative siderochrome-iron transporter Sit1)
- skpA (SCF ubiquitin ligase subunit skpA)
- sod2 (superoxide dismutase sodB)
- sodA
- sreA (siderophore transcription factor SreA)
- yvc1 (protein yvc1)

GO term: monoatomic ion homeostasis
Any process involved in the maintenance of an internal steady state of monoatomic ions within an organism or cell. Monatomic ions (also called simple ions) are ions consisting of exactly one atom.
Identifier: GO:0050801
Parent terms: is a chemical homeostasis
Child terms with annotated genes: intracellular monoatomic ion homeostasis (111); monoatomic cation homeostasis (114)
